TG(18:2(9Z,12Z)/o-18:0/18:4(6Z,9Z,12Z,15Z))
Homo sapiens, Harmonizome dataset HMDB Metabolites of Enzymes

Link: http://www.hmdb.ca/metabolites/HMDB52840
Set type: metabolite
Association: protein-metabolite associations by manual literature curation
Measurement: association by literature curation

Genes (34):
APOA1, APOA4, APOA5, APOB, APOC3, APOE, CD36, CEL, CES1, CETP, CPT1A, CPT1B, CPT2, DGAT1, DGAT2, LIPA, LIPC, LIPE, LIPF, LIPG, LPL, MGLL, MOGAT1, MOGAT2, MOGAT3,
MTTP, P4HB, PLB1, PNLIP, PNLIPRP1, PNLIPRP2, PNPLA3, PNPLA4, SLC27A1
